D-glyceric aciduria
Homo sapiens, Orphanet rare diseases and associated genes

A rare inborn error of metabolism characterized by abnormal urinary excretion of D-glyceric acid due to D-glycerate kinase deficiency. Reported manifestations are highly variable and include a severe encephalopathic picture, chronic metabolic acidosis, developmental delay, intellectual disability, microcephaly, seizures, behavioral abnormalities, as well as only mild speech delay and apparently normal development.

Identifier: ORPHA:941
Parent terms: is a Disorder of glyoxylate metabolism; is a Neurometabolic disease

Associated genes (1):
- GLYCTK (glycerate kinase): disease-causing germline mutation(s), PMID:20949620
